# positive regulation of macrophage colony-stimulating factor production

Organism: Canis lupus familiaris
Source: Gene Ontology annotations
Aspect: biological process
Evidence codes: IEA electronic annotation

Any process that activates or increases the frequency, rate or extent of macrophage colony-stimulating factor production.

Genes annotated directly (1):
- ISL1 (ISL LIM homeobox 1): involved in, IEA

Further genes annotated to more specific terms (1):
- CD34 (CD34 molecule)

Identifier: GO:1901258
Synonyms: activation of M-CSF production; positive regulation of M-CSF production; up regulation of M-CSF production; up regulation of macrophage colony-stimulating factor production; up-regulation of M-CSF production; up-regulation of macrophage colony-stimulating factor production
Parent terms: is a positive regulation of cytokine production; is a regulation of macrophage colony-stimulating factor production
Regulates: positively regulates macrophage colony-stimulating factor production
Child terms with annotated genes: positive regulation of granulocyte colony-stimulating factor production (2)
